SOX30 (SRY-box transcription factor 30)
Homo sapiens, ChEA3 tissue library, skin

Content: genes co-expressed with the factor in samples of this tissue

Co-expressed genes (300):
RP11-330M2.3, AC002486.2, GAPDHP26, RPL12P5, OR9I1, MPPE1P1, WARS1P1, MOCS1P1, RP11-326K13.2, AC136352.3, PRR13P7, ABBA01000934.1, RP3-419C19.2, RP11-177N22.2, AC007395.4, ARMC8P1, AC005077.8, RP11-477J21.2, RP3-461P17.6, RANP3, DCLK3, OR7E21P, RP11-307E17.9, RP5-1136G2.1, RP11-457K10.2,
LSMEM1, BUD31P2, RPL23AP26, GLUD1P2, RP11-435F17.3, RAB43P1, HGFAC, AC092106.2, CTD-2544L4.1, RP11-32B5.1, ASS1P10, RPL35AP3, AC073063.10, CTD-2587H24.1, ZNF479, RP11-792A8.1, RP5-961K14.1, RP11-550C4.4, ASB14, SLC22A1, RP11-147K6.1, DNAJC19P8, KNOP1P1, C11orf52, OR7E59P,
RP11-320A16.1, RPSAP22, NACA2, AC006116.22, CEACAMP7, NOP56P3, AC006116.14, AC080002.1, AC015849.14, RP11-311B14.1, RPL30P2, OR7E5P, PRDX2P2, RP11-561N12.2, RPS2P1, HNRNPA1P24, DND1P1, RP11-10K17.3, RPL29P30, RPL12P23, KRT18P41, SPATA32, RPSAP16, MTND1P32, BRD7P5,
TOP3BP1, RP5-882O7.4, NUDT4B, NUDT4P2, ZSCAN32, DPY19L2P1, RP11-37J13.1, LRRC75B, NUDT18, SUMO2P20, IGSF5, RP11-226L15.1, ZKSCAN4, RP11-740N7.4, TPT1P14, RP11-540B6.2, CDK3, KRT19P1, EEF1DP4, CDC42P4, GEMIN4, PLEKHF1, KCTD14, SEMA6C, RP11-425L10.1,
NIFKP1, AC145212.2, AC241377.1, NRBF2P1, CELA2B, TNK1, SPDYE19P, RPS26P54, ALG1L6P, ZNF189, RP4-785G19.2, RPSAP7, GOLGA8VP, CYP4Z1, ZNF729, RP11-454H13.1, PCYOX1L, SRRM5, CYCSP51, VMO1, RP11-256G5.1, NOS1AP, COX7A2P1, ZFAND2B, VDAC2P2,
ATP2B3, RP11-121C6.4, STK25P1, GRXCR1, TAC3, ERICH6B, C1QL2, ARSLP1, TMEM270, GSG1L2, MISFA, ODF1, PRAMEF18, H2AB2, VDAC2P4, RP6-60B16.1, RP11-566K19.9, CCER2, RPL23AP90, LINC03052, OR13C3, RP11-718L23.1, TRAV40, MARK2P10, KRABD5,
KCND2, RP1-57E3.1, CTD-2525I3.8, AC002366.3, RPS3AP39, RP5-1033H2.1, VN1R76P, KCNH7, CTD-2151A2.2, CTC-523E23.10, FRG2EP, NXF5, SLC25A15P3, OTOF, BTF3L4P3, GABRD, RP11-326L9.2, TMBIM7P, CNTN2, RP11-486E2.1, GTF3AP1, NDUFAF4P4, GKN3P, RP11-30P6.1, E2F6,
RP3-400B16.2, PSMA8, IL2, HNRNPA1P61, RP5-875O13.7, ZNF600, RP11-365D9.1, CYP2F2P, PDCL3P5, RPS26P28, MAMLD1, RAB4B-EGLN2, RP11-424M22.1, AC114783.1, HEPACAM2, RIN3, RP4-669B10.6, KRABD5P1, AC091492.2, RP11-788M5.3, ROGDI, UTP4, RP11-136H13.2, RP11-15E18.5, RP11-528A10.1,
HENMT1, MTCO1P31, PPP2R5A, OLIG3, RP11-335L23.2, SPTBN4, RP11-157L10.1, RPL31P1, AC241585.1, ANP32CP, RP11-248E9.7, CPLANE2, GPR88, MTHFD2P4, GPR156, EI24P4, RPL36P16, ASNS, AC009487.6, RPSAP40, ZNF468, MS4A12, AC004381.8, RP11-236P24.1, USH2A,
RMND1, SLC26A10P, KCTD9P6, GSS, CHMP6, RP11-77G22.2, ATOH1, SEZ6L, IMPDH1P11, RABGGTA, LLFOS-48D6.2, RP11-392E22.5, RP11-180P8.4, RP11-262D11.2, PCDHGA4, TRIM74, ZDHHC9, CH507-42P11.1, CRYBA2, RPL12P9, PDIA2, RP11-244H3.4, SUGT1P1, RPL7P44, RP3-450M14.1,
ZCWPW1, GRIN1, CPLX2, HIGD1AP5, CTB-88F18.4, RBFOX1, PHF1, NCSTN, RP11-395M19.1, XPOTP1, ASS1P9, CTD-2012B7.1, SALL4P7, SLC25A1P1, SETP22, BTG4, DACH1, PSAT1, MED15P6, CHCHD3P3, RLIMP2, HNRNPDLP2, AC010900.2, RP3-391O22.3, AIMP2,
TM6SF1, SPECC1L, GLRA2, AC006028.11, SUMO2P10, AARS1, RP11-420O16.2, RPL26P31, STK39, RP11-629B11.4, TMEM25, MTHFD2P6, LRTM2, RPF2P1, RP11-810P12.1, CPLX3, AC097533.1, HMGN2P7, RP11-835E18.4, MSTO2P, CYP51A1P1, RP11-644F5.15, SLC25A6P4, RP11-780M14.1, HTATIP2
